Kinase: CDKL3 (cyclin dependent kinase like 3)
Species: Homo sapiens
Database: KEA3, STRING library
Content: functional partners from STRING

Associated proteins (219):
A1BG-AS1, ACER3, ACOX2, ACYP1, ADAMTS17, ADCK1, ADCK2, ADGRF3, ALG2, ANKRD26, ANO3, ARHGEF12, ARL13A, ARL13B, ASNSD1, ASPG, ATG4A, ATP2A3, B9D1, BAIAP2, BARD1, BBS5, BUB1, C2orf69, C4orf46,
CAMK2D, CAPZB, CARD6, CBX3, CBX5, CCNB2, CCND2, CCNF, CCNT2, CDC23, CDC26, CDC42EP3, CDC5L, CDCA7, CDCA8, CDH8, CDK2AP1, CDK6, CDKL5, CDKN2D, CEP290, CHD7, CILK1, CNKSR2, COL24A1,
COX15, CRELD2, CRYBA1, CYP20A1, DBR1, DDX46, DECR2, DGKB, DGKG, DIMT1, DNAAF6, DNAJC6, DND1, DPP6, DSCC1, DYNC1LI1, DYNC2LI1, EGR1, EML6, ENDOU, ETNK1, ETNPPL, FADD, FAIM, FAM110D,
FAM161A, FBN2, FBXL20, FBXO38, FCGBP, FLACC1, FOXN3, GABPA, GALK2, GAS6, GGPS1, GJB5, GLRX2, GPR37L1, GRK4, HDX, HEATR3, HOXA10, HOXA3, HOXC6, HSPA6, IFT20, IGSF21, ITGB5, KHDC1,
KIAA0930, KIAA1217, KIF19, KIF20A, KIF6, KIF9, KLHL24, KRT222, LAMA4, LBR, LRATD2, LRIG3, LRRC69, LRRK1, LTA4H, MAGI3, MAK, MAP3K14, MAP6, MARCHF11, MBNL2, MBP, MDFI, MICU2, MKS1,
MOK, MOSMO, MOSPD2, MTCH2, MYLIP, MYO1B, MYO5B, MZT1, NASP, NEK4, NLN, NPHP1, NPHP4, NR2F1, NR2F2, NUF2, OSBP, OSR2, P2RX4, PAAF1, PACSIN1, PAXX, PCDH17, PCDH18, PCDH20,
PCNX2, PDE4D, PHF21A, PI4KB, PKNOX1, PLPBP, PLXNC1, PMVK, POLA1, PPP2R3C, PRELID2, PRELID3A, PRMT5, PRPS1L1, PRXL2C, PTTG1IP, RACGAP1, RDH10, RELCH, RFC4, RHOF, RP2, RPGRIP1L, RPS6KL1, RSPH3,
RUFY1, SCAF8, SERINC5, SF3A1, SFMBT1, SLC25A36, SLC26A9, SLC38A9, SLC44A1, SMG1, SOX13, SPG11, SRPK1, SSH2, STAMBP, STT3A, SYPL1, TARS2, TBCC, TCF12, TENT5A, THOP1, TMEM138, TMEM17, TMEM231,
TMEM80, TMEM87B, TMTC3, TNKS2, TOB1, TRAM1, TRIM23, UBASH3B, UBE2B, UBE2W, UNC79, UNC93B1, UQCC5, VAV2, VRK1, ZDHHC2, ZNF267, ZNF473, ZNF618
